Mocs1
Mus musculus, miEAA, miRTarBase mature

microRNAs (13):
mmu-miR-1187 mmu-miR-431-5p mmu-miR-466a-5p mmu-miR-466b-5p mmu-miR-466c-5p mmu-miR-466d-5p mmu-miR-466e-5p mmu-miR-466i-5p mmu-miR-466k mmu-miR-466l-5p mmu-miR-466o-5p mmu-miR-466p-5p mmu-miR-669e-5p
